# negative regulation of angiotensin-activated signaling pathway

Organism: Macaca mulatta
Source: Gene Ontology annotations
Aspect: biological process
Evidence codes: IEA electronic annotation

Any process that stops, prevents, or reduces the frequency, rate or extent of the angiotensin-activated signaling pathway.

Genes annotated directly (1):
- PPP3CA (protein phosphatase 3 catalytic subunit alpha): involved in, IEA

Identifier: GO:0110062
Parent terms: is a negative regulation of G protein-coupled receptor signaling pathway; is a regulation of angiotensin-activated signaling pathway
Regulates: negatively regulates angiotensin-activated signaling pathway
